GO term: tRNA-specific adenosine-34 deaminase activity
Species: Mus musculus
Database: Gene Ontology annotations
Description: Catalysis of the reaction: adenosine34 in tRNA + H2O + H+ = inosine34 in tRNA + NH4+.
Identifier: GO:0052717
Synonyms: tRNA(Ala)-A34 deaminase activity
Parent terms: is a tRNA-specific adenosine deaminase activity
Aspect: molecular function
Evidence codes: IBA biological aspect of ancestor; IDA direct assay; IEA electronic annotation; ISO sequence orthology

Genes annotated directly (1):
- Adat2 (adenosine deaminase, tRNA-specific 2): enables, IDA PMID:34057470; IEA; IBA; ISO
